transition metal ion binding (GO:0046914)
Danio rerio, FishEnrichr library GO Molecular Function 2018

Set type: genes annotated to a Gene Ontology molecular function

Genes (112):
- wrn (WRN RecQ like helicase)
- fthl31 (ferritin, heavy polypeptide-like 31)
- fth1b (ferritin heavy chain 1b)
- qpctla (glutaminyl-peptide cyclotransferase-like a)
- thap11 (THAP domain containing 11)
- dbh (dopamine beta-hydroxylase (dopamine beta-monooxygenase))
- zgc:172145 (zgc:172145)
- zgc:103586 (zgc:103586)
- fezf2 (FEZ family zinc finger 2)
- egr1 (early growth response 1)
- lactb2 (lactamase, beta 2)
- gch1 (GTP cyclohydrolase 1)
- cdab (cytidine deaminase b)
- rag1 (recombination activating 1)
- phf2 (PHD finger protein 2)
- crip1 (cysteine rich protein 1)
- ada2a (adenosine deaminase 2a)
- zgc:110269 (zgc:110269)
- anpepa (alanyl (membrane) aminopeptidase a)
- moxd1 (monooxygenase, DBH-like 1)
- sufu (suppressor of fused homolog (Drosophila))
- fbxl5 (F-box and leucine rich repeat protein 5)
- ccs (copper chaperone for superoxide dismutase)
- slc39a1 (solute carrier family 39 member 1)
- sirt5 (sirtuin 5)
- hdac6 (histone deacetylase 6)
- erap2 (endoplasmic reticulum aminopeptidase 2)
- vps29 (VPS29 retromer complex component)
- nfu1 (NFU1 iron-sulfur cluster scaffold homolog (S. cerevisiae))
- tet2 (tet methylcytosine dioxygenase 2)
- abce1 (ATP binding cassette subfamily E member 1)
- prnpa (prion protein a (Kanno blood group))
- alad (aminolevulinate dehydratase)
- zic1 (zic family member 1 (odd-paired homolog, Drosophila))
- rabif (RAB interacting factor)
- tdp2b (tyrosyl-DNA phosphodiesterase 2b)
- riox1 (ribosomal oxygenase 1)
- pck2 (phosphoenolpyruvate carboxykinase 2 (mitochondrial))
- mppe1 (metallophosphoesterase 1)
- tet3 (tet methylcytosine dioxygenase 3)
- gch2 (GTP cyclohydrolase 2)
- zdhhc15b (zDHHC palmitoyltransferase 15b)
- litaf (lipopolysaccharide induced TNF factor)
- siah1 (siah E3 ubiquitin protein ligase 1)
- qpct (glutaminyl-peptide cyclotransferase)
- tet1 (tet methylcytosine dioxygenase 1)
- erap1a (endoplasmic reticulum aminopeptidase 1a)
- asah2 (N-acylsphingosine amidohydrolase 2)
- atad3 (ATPase family AAA domain containing 3)
- aoc1 (amine oxidase copper containing 1)
- lancl1 (LanC antibiotic synthetase component C-like 1 (bacterial))
- large1 (LARGE xylosyl- and glucuronyltransferase 1)
- arg1 (arginase 1)
- tll1 (tolloid-like 1)
- zgc:56095 (zgc:56095)
- LOC558816 (ferritin, middle subunit-like)
- rgn (regucalcin)
- scd (stearoyl-CoA desaturase (delta-9-desaturase))
- agmo (alkylglycerol monooxygenase)
- erap1b (endoplasmic reticulum aminopeptidase 1b)
- rnf8 (ring finger protein 8, E3 ubiquitin protein ligase)
- arg2 (arginase 2)
- npepps (aminopeptidase puromycin sensitive)
- mmp14a (matrix metallopeptidase 14a (membrane-inserted))
- ada (adenosine deaminase)
- snai1a (snail family zinc finger 1a)
- sod3b (superoxide dismutase 3, extracellular b)
- gda (guanine deaminase)
- pck1 (phosphoenolpyruvate carboxykinase 1 (soluble))
- sec23b (SEC23 homolog B, coat complex II component)
- fthl30 (ferritin, heavy polypeptide-like 30)
- arih1 (ariadne ubiquitin-conjugating enzyme E2 binding protein homolog 1 (Drosophila))
- samhd1a (SAM domain and HD domain 1a)
- enpep (glutamyl aminopeptidase)
- drl (draculin)
- sap30l (sap30-like)
- mmp14b (matrix metallopeptidase 14b (membrane-inserted))
- zgc:110319 (zgc:110319)
- rag2 (recombination activating gene 2)
- sod3a (superoxide dismutase 3, extracellular a)
- isca2 (iron-sulfur cluster assembly 2)
- si:ch211-106j24
- lacc1 (laccase domain multifunctional purine nucleosidase 1)
- lnpep (leucyl and cystinyl aminopeptidase)
- aoc2 (amine oxidase copper containing 2)
- zgc:63972 (zgc:63972)
- usp33 (ubiquitin specific peptidase 33)
- hdac10 (histone deacetylase 10)
- trhde
- usp16 (ubiquitin specific peptidase 16)
- moxd1l (monooxygenase, DBH-like 1, like)
- scdb (stearoyl-CoA desaturase b)
- adprm (ADP-ribose/CDP-alcohol diphosphatase, manganese dependent)
- qpctlb (glutaminyl-peptide cyclotransferase-like b)
- sod1 (superoxide dismutase 1, soluble)
- arih1l (ariadne homolog, ubiquitin-conjugating enzyme E2 binding protein, 1 like)
- sec23a (Sec23 homolog A, coat complex II component)
- uhrf1 (ubiquitin-like with PHD and ring finger domains 1)
- hvcn1 (hydrogen voltage gated channel 1)
- mre11a (MRE11 homolog A, double strand break repair nuclease)
- rps29 (ribosomal protein S29)
- apip (APAF1 interacting protein)
- si:ch211-276a23
- blm (BLM RecQ like helicase)
- tyw5 (tRNA-yW synthesizing protein 5)
- polr2l (RNA polymerase II, I and III subunit L)
- anpepb.1 (alanyl aminopeptidase, membrane b, tandem duplicate 1)
- fen1 (flap structure-specific endonuclease 1)
- fthl27 (ferritin, heavy polypeptide-like 27)
- glra1 (glycine receptor, alpha 1)
- fth1a (ferritin heavy chain 1a)
- fthl28 (ferritin, heavy polypeptide-like 28)
